POU5F2 (POU domain class 5, transcription factor 2)
Homo sapiens, ChEA3 tissue library, muscle

Content: genes co-expressed with the factor in samples of this tissue

Co-expressed genes (300):
ADAM32, SPATA6L, NOPCHAP1, TIGD1, CLN5, GLB1L3, FBXO15, ERVW-1, SERPINA10, RPAP2, ZNF37A, C4BPB, ATXN3, SZT2, PGBD2, PDE6A, TMC2, LCLAT1, FCRL5, HELB, TPH2, C12orf76, RP11-124L9.2, CHP2, RP11-646I6.3,
B4GALNT2, INTU, DELEC1, HLA-DQA1, NPAP1, MTRFR, CCDC30, NXNL2, CFAP69, ACSM2A, ZNF562, GOLGA2P5, ZNF493, TEX9, SLFN12L, REL, GALR1, ZNF37BP, CTD-2554C21.2, DDHD1, TRAPPC3L, RP11-307A17.2, ZC3H11D, ZDHHC15, FAM241A,
KYNU, ARHGAP15, ZNF471, ZNF519, GSTO2, FRK, CYB5R4, IGFL4, OLA1P3, SLC27A5, SFT2D2, RP11-536C10.3, ZNF480, CCDC125, CEP43, ZNF670-ZNF695, CCDC169, SULT1C5P, ITK, TCAF2, KLRD1, CCDC122, KLF8, ATP9B, SLC14A2,
RP11-226E21.4, ZNF780A, ADGRF1, SRD5A1, C2orf81, FMO5, GOLGA2P11, FAM228B, WHAMMP3, TMEM236, RP11-749H20.3, RP11-386I23.1, KIR3DX1, WDPCP, FAM47E, AL023806.1, ACSBG1, EFHC1, FSIP2, ZNF26, INO80C, TTC34, APOL4, AKR1B15, CYP46A1,
ANKLE1, PATE4, ZNF347, IYD, STK33, HSD17B2, SSTR2, PLEKHD1, CYP3A5, AC008072.1, GCSAML, HLA-L, ZSCAN30, RP11-484L7.2, CYB5R5, EFCAB3, WHAMMP2, RP11-455G16.1, EPPIN, NIBAN3, UGT1A1, FAM221A, SCG3, CPN2, FGF13,
SFXN2, KIAA1328, ANXA13, IQCF3, PCDHA4, CCDC144A, WTIP, ZNF506, MIPOL1, B3GAT1, EFCAB6, TESPA1, TEX35, KPNA5, NPFFR1, PDE12, RAD51D, UNC80, ODF2L, XRCC2, IKZF3, ANKRD36BP2, POC1B, ALPK1, AP002962.1,
UTS2B, CA5B, CDKL5, RDH16, ALG11, SHC4, RP11-169L17.3, KIAA2012, SULT1B1, PRDM5, OPHN1, RP11-10O17.1, ABHD12B, SCART1, SMAD2, ASTN2, EYS, CCDC144BP, EFCAB12, SCN1A, ZNF445, CTD-2311M21.2, HYKK, CLLU1, POU2AF1,
CCDC148, TSPAN19, MCF2L2, FOXL2NB, LRRK1, MTO1, ACSM2B, REDIC1, MMS22L, KCNV1, POTEC, SPEF2, ADAMTSL3, XKR4, ASB3, SHPRH, PDZD9, TMEM212, SUCLG2P4, DPY19L2P2, TBC1D32, GVQW1, RP11-74M13.4, ZNF200, CCDC171,
ORC4, FAM227A, HTRA4, ADH4, BLOC1S6, KIF6, TPK1, RP11-308D16.2, OR7D2, LRRC57, PARP15, CSPG4P12, MAB21L3, CTCFL, SLC6A20, OPRM1, RP11-47I22.4, LECT2, FCRL1, HTN1, RILPL2, ZKSCAN3, C8orf34, MAGI2, KLHL6,
RP11-44F14.1, ZNF793, C12orf60, SLC22A25, SIGLEC8, SLC35E3, ZNF470, CA5A, ZNF788P, DYNAP, CD180, FNTA, HINFP, NUDT16L2P, RASEF, SPTLC3, CRYBB2P1, LINC02898, ZC3H12D, RPS6KA5, SCIN, TOGARAM2, RP11-153M7.3, TMEM45A, AC073065.3,
FAM135B, AP000705.8, FTO, PUS7L, PPP5D1P, CSMD3, CECR7, CHST12, ZNF224, ATP10B, FBXO24, PRDM7, ZNF891, CATSPER2, CD226, TBC1D8B, RP11-9J18.1, EFCAB5, SHISA9, ZNF812P, HTN3, RP5-1000K24.2, RP11-453N18.1, CTC-281F24.3, SACK1F,
FAM3B, TSPAN10, TPTE2P2, OR11A1, AC000367.1, THUMPD1, RGR, NME7, CFAP54, KMO, XAF1, GK5, C4orf36, CYSLTR1, NEDD4, NTRK3, DISP2, LINS1, MORC4, TMEM106B, TMEM192, RP11-111M22.2, ZBTB8B, CLEC2D, LDHAL6CP
